progressive myoclonus epilepsy 8
Xenopus laevis, Alliance of Genome Resources disease annotations

A progressive myoclonus epilepsy characterized by childhood to adolescent-onset of action myoclonus, generalized tonic-clonic seizures, and slowly progressive, moderate to severe cognitive impairment that has material basis in homozygous or compound heterozygous mutation in CERS1 on chromosome 19p13.11.

Identifier: DOID:0111451
Synonyms: EMP8; EPM8; PME type 8; progressive myoclonic epilepsy 8; progressive myoclonic epilepsy due to CERS1 deficiency; progressive myoclonic epilepsy type 8
Parent terms: is a autosomal recessive disease; is a progressive myoclonus epilepsy
Evidence codes: IEA electronic annotation

Associated genes (2):
- cers1.L (ceramide synthase 1 L homeolog): implicated via orthology, IEA based on CERS1 (Hsa)
- cers1.S (ceramide synthase 1 S homeolog): implicated via orthology, IEA based on CERS1 (Hsa)
